Transcription factor: GSC2 (goosecoid homeobox 2)
Species: Homo sapiens
Database: DoRothEA, low-confidence levels D and E
Confidence scale: A (highest, curated) to E (lowest, predicted from motifs or co-expression)

Confidence E, positive mode of regulation (406):
AADAT, AASDH, ABCA4, ABCC1, ABCG1, ACACA, ACADVL, ACOX1, ADAT1, ADGRD1, ADGRE3, ADSS2, AFTPH, AGBL5, AHDC1, ALDH3A1, ALDOC, AMIGO1, ANKRD13B, ANKRD37, ANXA10, AP2A2, AP5B1, APOC1, APOM,
APPL1, ARAP3, ARFGEF1, ARHGAP20, ARHGAP21, ARHGAP26, ARHGDIA, ARMCX2, ARPC2, ASAH2B, ASCL5, ASXL1, ATP12A, ATP2A1, ATP2B1, ATP6V1B1, ATP8B4, B3GNT5, BAALC, BATF, BBOF1, BBS4, BCDIN3D, BCKDHA, BDKRB1,
BDP1, BECN1, BFSP1, BIN1, BZW1, C3orf52, C3orf62, CABP4, CALHM2, CARD8, CASTOR1, CBX3, CBX6, CCDC85A, CCND2, CCR10, CD82, CDH10, CDH19, CDH9, CDIPT, CDKN2B, CDON, CELF6, CES1,
CFAP57, CFLAR, CHMP4A, CHRNE, CIZ1, CLDN19, CLEC4M, CLIC6, CLIP4, CNTNAP1, COMMD7, COMT, COPB2, CPPED1, CREB3, CRX, CTBP2, CUL9, CXorf49B, CYP11A1, CYP27B1, DCT, DDN, DENND1A, DENND2A,
DENND2D, DHRS7C, DNAAF9, DNMT3L, DOCK7, E2F3, EFS, EHHADH, EIF5A2, ELAVL4, ELP1, EMILIN3, EMSY, ENTHD1, EPSTI1, ERCC4, ESYT1, EVI5, EWSR1, EXOC1, EXOC7, EXOSC5, EXPH5, F2RL1, FADS6,
FAM111A, FAM53C, FAM86B1, FASTKD2, FAT2, FBXL15, FEN1, FGFBP1, FGFR1OP2, FHL3, FUT6, GABRA1, GAL3ST1, GAPVD1, GDNF, GIT1, GJD2, GNAI2, GNAT2, GPR108, GPRC5C, GPSM3, GUK1, GULP1, H3-4,
H4C11, H4C3, HBQ1, HLA-G, HMGN2, HNRNPA2B1, HOXA3, HOXC5, HP1BP3, HSD17B14, IDH2, IFITM10, IK, INTS13, IQCK, IQSEC1, IRF2BP1, ISL1, ITGA9, JADE3, JMJD1C, KANK1, KCNE1, KCNJ16, KCTD2,
KHSRP, KIAA1755, KLF12, KLHL34, KLK6, KRTAP20-3, KRTCAP2, L2HGDH, LCA5L, LGR6, LHB, LIPE, LMNB1, LMO2, LRIT1, LRP2BP, LRRC69, LRRFIP1, LRTM1, LST1, LY6G5C, LYPD2, MACROH2A2, MAFF, MALSU1,
MAP3K7, MB, MBD1, MBNL2, MCM8, MDH1B, MED29, MID1, MOXD1, MPV17, MRGPRX4, MRPL33, MRPL50, MTHFD2L, MTHFS, MTUS1, MYB, MYCN, MYLK, MYO3B, MYRF, NAA40, NADK, NAV2, NCR3,
NDRG4, NEDD4, NIFK, NKAP, NLRC4, NMB, NOP9, NPFFR2, NPY1R, NR4A3, NREP, NRL, NSD2, NSUN4, NT5C3A, NUMA1, NUP50, ODF2, OR1L3, OR4K2, OR5D13, OSBPL10, PARP9, PCBP3, PCGF1,
PCM1, PDE6B, PDIA5, PDZD2, PEX16, PGAP2, PGP, PHF3, PLA2G5, PLPPR1, PODNL1, POLD2, POLD4, POLDIP3, POM121, POM121C, POMZP3, POU2F1, PPP1R15B, PPRC1, PRAME, PRCD, PRMT9, PRPF38B, PRPH,
PSMB10, PSMB2, PSMD13, PSPN, PTMS, PUS1, PXK, PYROXD2, RAB26, RASAL3, RASGEF1C, RDH10, RDH11, REPS2, RETNLB, RGMA, RGS3, RGS6, RHBDD3, RNF19A, RNF207, RPL7, RS1, RYR3, S100A8,
S100PBP, SAMD9L, SARM1, SBF2, SCFD2, SCUBE3, SDR39U1, SEC13, SECISBP2, SEMA4B, SENP1, SETD5, SFXN5, SHF, SHISA4, SIN3B, SIRT3, SKIDA1, SLAIN2, SLC14A2, SLC22A16, SLC25A42, SLC26A4, SLC44A4, SLC9A7,
SMG5, SORL1, SP2, SPOPL, SPRY2, SPTBN4, SRCIN1, ST3GAL1, STAP1, STK32C, SULF1, SUPT5H, SVOPL, SYT2, TADA2A, TAF12, TBC1D22A, TBC1D31, TCF7, TEFM, TERF2IP, TFIP11, THAP12, TIMP1, TIPIN,
TM9SF1, TMCC2, TMCC3, TMED10, TMED7, TMED7-TICAM2, TMEM120A, TMEM217, TMEM252, TMEM258, TMEM268, TMEM79, TMEM9, TMUB2, TNIK, TNPO2, TNRC6B, TNXB, TP53BP1, TPBG, TPM3, TPM4, TRAPPC6B, TREM2, TRIB3,
TRIM46, TRIM66, TTC21A, TUBGCP6, TXNRD2, U2AF2, UBE2V1, UBFD1, VGLL1, VGLL3, VWA3A, WASF3, WDPCP, WDR64, WFDC10B, WFDC6, WFIKKN2, WNK4, XPO1, YY1AP1, ZBED11, ZBTB22, ZC3H18, ZFP30, ZNF189,
ZNF212, ZNF25, ZNF410, ZNF589, ZNF621, ZNF875
